chronic neutrophilic leukemia
Xenopus laevis, Alliance of Genome Resources disease annotations

A chronic leukemia characterized by neutrophilic leukocytosis with no detectable Philadelphia chromosome or BCR/ABL fusion gene.

Identifier: DOID:0080187
Synonyms: chronic neutrophilic leukemias
Parent terms: is a myeloid neoplasm; is a chronic leukemia
Evidence codes: IEA electronic annotation

Associated genes (1):
- csf3r.L (colony stimulating factor 3 receptor L homeolog): implicated via orthology, IEA based on CSF3R (Hsa)
